# N-acetylglucosamine catabolic process

Organism: Canis lupus familiaris
Source: Gene Ontology annotations
Aspect: biological process
Evidence codes: IBA biological aspect of ancestor; IEA electronic annotation

The chemical reactions and pathways resulting in the breakdown of N-acetylglucosamine. The D isomer is a common structural unit of glycoproteins in plants, bacteria and animals; it is often the terminal sugar of an oligosaccharide group of a glycoprotein.

Genes annotated directly (3):
- AMDHD2 (amidohydrolase domain containing 2): involved in, IBA; IEA
- GNPDA1 (glucosamine-6-phosphate deaminase 1): involved in, IBA; IEA
- GNPDA2 (glucosamine-6-phosphate deaminase 2): involved in, IBA; IEA

Identifier: GO:0006046
Synonyms: N-acetylglucosamine breakdown; N-acetylglucosamine catabolism; N-acetylglucosamine degradation
Parent terms: is a N-acetylglucosamine metabolic process; is a glucosamine-containing compound catabolic process
